Relations of Homo sapiens CEMIP in MSigDB transcription factor motif sets, through Pathway Commons

CEMIP has its expression controlled by AHR; RUNX1; SP1; ZEB1.